# Cul2-RING ubiquitin ligase complex

Organism: Bos taurus
Source: Gene Ontology annotations
Aspect: cellular component
Evidence codes: IBA biological aspect of ancestor; IEA electronic annotation; ISS sequence or structural similarity

A ubiquitin ligase complex in which a cullin from the Cul2 subfamily and a RING domain protein form the catalytic core; substrate specificity is conferred by an elongin-BC adaptor and a SOCS/BC box protein.

Genes annotated directly (8):
- APPBP2 (amyloid beta precursor protein binding protein 2): part of, IBA; IEA
- ARIH1 (ariadne RBR E3 ubiquitin protein ligase 1): colocalizes with, ISS
- COMMD1 (copper metabolism domain containing 1): part of, IEA; ISS
- FEM1A (fem-1 homolog A): part of, ISS; IEA
- FEM1C (fem-1 homolog C): part of, ISS; IEA
- KLHDC10 (kelch domain containing 10): is active in, ISS; IEA
- KLHDC2 (kelch domain containing 2): is active in, ISS; IEA
- KLHDC3 (kelch domain containing 3): is active in, ISS

Genes annotated directly: part of, IBA (11):
- ZYG11A (zyg-11 family member A, cell cycle regulator)
- LRRC75A (leucine rich repeat containing 75A)
- LOC517884 (PRAME family member 12)
- G3MXN8
- ZER1 (zyg-11 related cell cycle regulator)
- ZSWIM8 (zinc finger SWIM-type containing 8)
- E1BJ20
- LOC132343864 (elongin-B-like)
- ZSWIM5 (zinc finger SWIM-type containing 5)
- ZSWIM6 (zinc finger SWIM-type containing 6)
- LOC100299783 (PRAME family member 8)

Genes annotated directly: part of, IEA (5):
- ASB4 (ankyrin repeat and SOCS box containing 4)
- CUL2 (cullin 2)
- ELOC (elongin C)
- GLMN (glomulin, FKBP associated protein)
- LRR1 (leucine rich repeat protein 1)

Identifier: GO:0031462
Synonyms: CDL2 complex; CRL2 complex; cullin-RING ligase 2
Parent terms: is a cullin-RING ubiquitin ligase complex
